KEGG_MEDICUS_REFERENCE_JAM1_INTERACTIONS
Homo sapiens, MSigDB 2026.2.Hs, KEGG MEDICUS pathways

Pathway Definition from KEGG: (JAM1,(ITGA5+ITGB3),LFA1) == JAM1 -> (AFDN,RAPGEF2/6),(PARD3/6+PRKCI),TJP1/2. JAM1 interactions. Pathway ID: N01956. Pathway type: Reference. Pathway class: nt06546 IgSF CAM signaling.

Exact source: N01956

Members (15):
AFDN F11R ITGA5 ITGAL ITGB2 ITGB3 PARD3 PARD6A PARD6B PARD6G PRKCI RAPGEF2 RAPGEF6 TJP1 TJP2
